Organism: Xenopus tropicalis
Source: Xenbase phenotype annotations

Genes whose perturbation gives this phenotype (1):
- mtnr1a (melatonin receptor 1A): CRISPR PMID:32792587

Phenotype: abnormal retinal rod cell morphology
Any unspecified morphological anomaly of the retinal rod cell, such as, for example, abnormal shape or colour.
Identifier: XPO:0102851
Synonyms: abnormal morphology of retinal rod cell
